# GABRD

Organism: Homo sapiens
Source: Enrichr library BioPlex 2017
Set type: proteins that physically interact with the named protein or belong to its complex
Resource: http://bioplex.hms.harvard.edu/

Genes (12):
- TTC17 (tetratricopeptide repeat domain 17)
- TUSC3 (tumor suppressor candidate 3)
- ST7L (suppression of tumorigenicity 7 like)
- CCPG1 (cell cycle progression 1)
- TMEM131 (transmembrane protein 131)
- DNAJC18 (DnaJ heat shock protein family (Hsp40) member C18)
- FUT8 (fucosyltransferase 8)
- SIDT2 (SID1 transmembrane family member 2)
- DNAJB9 (DnaJ heat shock protein family (Hsp40) member B9)
- RNF115 (ring finger protein 115)
- ATG9A (autophagy related 9A)
- ATF6 (activating transcription factor 6)
